# NONHSAG034512

Organism: Homo sapiens
Source: miEAA, NPInter precursor

microRNAs (6):
- hsa-mir-411
- hsa-mir-196a-2
- hsa-mir-107
- hsa-mir-320a
- hsa-mir-6838
- hsa-mir-421
